Organism: Homo sapiens
Source: ChEA3 tissue library, muscle
Content: genes co-expressed with the factor in samples of this tissue

Co-expressed genes (300):
ZNF568, ZNF431, SLC35E3, ZNF506, ZNF555, GPALPP1, ZNF793, ZNF713, LRRC57, PEX26, SRGAP3, RNF125, ZNF527, ZNF347, TCF23, ADAMTSL3, ABCC9, C2CD3, RP1-76C18.1, ZNF383, CA5A, ZNF382, PAAF1, ZNF385D, RP11-111M22.2,
ZFP14, ACBD7, SPN, RPS6KA5, RGR, CEACAM22P, KCNB1, ZNF562, ZNF101, ZNF430, RP11-47I22.4, ZNF445, GABPB2, NWD1, FAM221A, RP11-307A17.2, TMEM182, ZNF426, TSLIG3C, SSTR2, RBM28, ZNF283, DISP2, NANOG, OR7D2,
STARD8, ZNF26, KIR3DX1, TCAF2, METTL2B, QTMAN, RP5-1000K24.2, MRPS17P1, NPFFR1, ZNF429, ZNF891, P2RX5-TAX1BP3, CYP4F8, MCF2L2, ATP9B, LAIR1, HYKK, ZNF549, AC110926.4, RASEF, TSPAN10, LRRC74B, ZNF674, ZC3H12D, AC008072.1,
CTB-134H23.3, C5AR2, SCAI, NCMAP, HINFP, GFI1B, APOL4, ZNF665, KIF6, LINC02898, ZBTB8B, ZNF493, EFCAB3, ZKSCAN3, RP11-455G16.1, SLC14A2, C2orf81, ZNF7, LRRTM4, RP11-169L17.3, XIAP, TMEM192, HCAR1, PLEKHD1, ZNF8,
ABRAXAS1, IDO2, PPP5D1P, C12orf76, ZNF557, SPIB, ZNF788P, NIBAN3, ZBTB8A, RDH16, PON3, SLC25A16, MTO1, ORC4, EML6, RPAP2, SLFN12L, PXMP4, HELB, RP11-10O17.1, DNAH2, ZNF234, ZNF225, CYP3A5, PDE6A,
SLC27A5, ZNF774, TAF8, FAM228B, SACK1F, ZNF791, MYT1L, BCL2L14, CCL22, UNC80, IKZF3, PLPP2, ZNF829, SPEF2, KPNA5, RP11-74M13.4, CAPS, KIAA1328, OLA1P3, LY9, CTCFL, CATSPERG, SHPRH, GOLGA8R, AL023806.1,
FRK, WDPCP, ZNF169, RP11-124L9.2, GFOD2, MTCO1P25, CCDC30, HTRA4, HERC2P8, HERC2P5, FAM227A, C4orf36, CCDC125, NOL9, GYG2P1, RP11-551L14.4, ZNF765, FSIP2, SULT1B1, ZNF280D, C15orf40, SH2D3A, SLC37A2, NOPCHAP1, GSG1,
EYS, CYB5R5, ZNF519, ZNF471, ZNF264, UGT1A1, ZNF844, KLRD1, CYP27C1, C2orf92, MORN3, IMPG2, PARP15, TRIM73, OPHN1, TMEM212, FAM241A, CDKL5, SPP2, ZBTB25, ZDHHC15, ZSCAN30, YWHAQP5, SCART1, ADGRF1,
TYW5, ASB3, SLC26A8, MPLKIP, ZNF70, PDE12, TMEM236, DLEU1, RP11-586D19.1, GALR1, FTO, C4BPB, ANXA13, ZNF766, AKR1B15, ZNF490, ATP6V0A2, ZNF440, CYB5R4, SLC60A2, ZNF554, RP11-9J18.1, ZNF200, KLHL6, FRRS1L,
ASTN2, ZNF670-ZNF695, ZNF660, RP11-58E21.1, NOX5, RP11-286N22.8, NFX1, IL12RB1, CCDC198, ACOT11, CFAP74, MORC4, DNAAF1, CFAP54, AGO3, HTN3, BLOC1S6, RP11-624J6.2, NEDD4, AC073065.3, SLC5A5, SFT2D2, ITK, ZNF780A, RP11-1016B18.1,
SIGLEC8, RP11-536C10.3, SLC19A4P, NR5A2, MGAT4C, CATSPER2, CRYBB2P1, REDIC1, ALPK1, TPH2, SPATA6L, ANKLE1, MARVELD3, SIGLEC10, SHC4, WDR31, RP11-153M7.3, MIPOL1, GLIPR1L2, RP11-153I24.5, INO80C, MOBP, METTL8, KIAA2012, MACROD2,
TEX9, ZNF483, KYNU, RILPL2, CCDC150, MCM9, ZNF100, USP37, ALG11, ZNF470, RP1L1, NANOGP1, SFXN2, SLC9A4, RP11-809N15.3, CHST6, FAM47E, CTD-2554C21.2, INTU, MEIOC, ZNF716, SHISA9, CTRC, CCR4, LCLAT1

Transcription factor: ZNF556 (zinc finger protein 556)
